microRNA set: glycylpeptide N-tetradecanoyltransferase activity (GO:0004379)
Species: Mus musculus
Database: miEAA, GO Annotations indirect mature

microRNAs (2):
- mmu-miR-425-5p
- mmu-miR-9-5p
